Organism: Homo sapiens
Source: Enrichr library PheWeb 2019
Set type: genes mapped to variants associated with a trait
Resource: http://pheweb.sph.umich.edu/

Genes (29):
AAMDC, AC131097.4, ACOXL, AJAP1, ARAP2, BDH1, CAP2, CEBPA, ELOVL4, EYS, FOXF1, GYG2, IGFL3, LINC01549, MAGI1, MTMR2, NEU4, PLCG2, PODXL, PXN, RACGAP1, RNF144B, RSF1, SATB1, SMIM30,
TENM3, THBS2, TYW1, UHMK1

Gene set: Diseases of nail, NOS
